# calcium ion transmembrane transporter activity

Organism: Gallus gallus
Source: Gene Ontology annotations
Aspect: molecular function
Evidence codes: IBA biological aspect of ancestor; IEA electronic annotation

Enables the transfer of calcium (Ca) ions from one side of a membrane to the other.

Genes annotated directly (1):
- TMEM165 (transmembrane protein 165): enables, IBA

Genes annotated directly: enables, IEA (5):
A0A8V0YTN5, ATP2A3, ATP2B4, SLC24A5, SLC8A2

Further genes annotated to more specific terms (110):
- ATP2C2 (ATPase secretory pathway Ca2+ transporting 2)
- TMC2 (transmembrane channel like 2)
- ANXA7 (annexin A7)
- TRPC3 (transient receptor potential cation channel subfamily C member 3)
- TRPV1 (transient receptor potential cation channel subfamily V member 1)
- GRIN2B (glutamate ionotropic receptor NMDA type subunit 2B)
- GRIN3A (glutamate ionotropic receptor NMDA type subunit 3A)
- ATP2B2 (ATPase plasma membrane Ca2+ transporting 2)
- CACNA1H (calcium voltage-gated channel subunit alpha1 H)
- TRPA1 (transient receptor potential cation channel subfamily A member 1)
- ANXA6 (annexin A6)
- TRPV6 (transient receptor potential cation channel, subfamily V, member 6)
- GRIK3 (glutamate ionotropic receptor kainate type subunit 3)
- ITPR1 (inositol 1,4,5-trisphosphate receptor type 1)
- CACNA1S (calcium voltage-gated channel subunit alpha1 S)
- CACNG4 (calcium voltage-gated channel auxiliary subunit gamma 4)
- TRPM2 (transient receptor potential cation channel subfamily M member 2)
- CACNG3 (calcium voltage-gated channel auxiliary subunit gamma 3)
- TMEM37 (transmembrane protein 37)
- PKD1L2 (polycystin 1 like 2)
- GRIN1 (glutamate ionotropic receptor NMDA type subunit 1)
- TRPC6 (transient receptor potential cation channel subfamily C member 6)
- CACHD1 (cache domain containing 1)
- LOC100859230 (putative cation exchanger C521.04c-like)
- CACNA1B (calcium voltage-gated channel subunit alpha1 B)
- TRPC7 (transient receptor potential cation channel subfamily C member 7)
- LETM1 (leucine zipper and EF-hand containing transmembrane protein 1)
- CACNB4 (calcium voltage-gated channel auxiliary subunit beta 4)
- ATP2B1 (ATPase plasma membrane Ca2+ transporting 1)
- PSEN1 (presenilin 1)
- MCOLN1 (mucolipin 1)
- GRIN3B (glutamate ionotropic receptor NMDA type subunit 3B)
- CATSPER4 (cation channel sperm associated 4)
- TPCN2 (two pore segment channel 2)
- TRPM3 (transient receptor potential cation channel subfamily M member 3)
- TRPV2 (transient receptor potential cation channel subfamily V member 2)
- ATP2A2 (ATPase sarcoplasmic/endoplasmic reticulum Ca2+ transporting 2)
- ANXA11 (annexin A11)
- CACNA1F (calcium voltage-gated channel subunit alpha1 F)
- SLC8B1 (solute carrier family 8 member B1)
- CACNA1A
- ORAI2 (ORAI calcium release-activated calcium modulator 2)
- TRPV4 (transient receptor potential cation channel subfamily V member 4)
- SLC24A3 (solute carrier family 24 member 3)
- ORAI1 (ORAI calcium release-activated calcium modulator 1)
- TMBIM4 (transmembrane BAX inhibitor motif containing protein 4)
- TMCO1 (transmembrane and coiled-coil domains 1)
- TRPC5 (transient receptor potential cation channel subfamily C member 5)
- CACNA2D1 (calcium voltage-gated channel auxiliary subunit alpha2delta 1)
- RYR2 (ryanodine receptor 2)
- CACNA2D3 (calcium voltage-gated channel auxiliary subunit alpha2delta 3)
- CACNA1D (calcium voltage-gated channel subunit alpha1 D)
- ANXA8L1 (annexin A8-like 1)
- TRPC1 (transient receptor potential cation channel subfamily C member 1)
- ATP2A1 (ATPase, Ca++ transporting, cardiac muscle, fast twitch 1)
- TRPM1 (transient receptor potential cation channel subfamily M member 1)
- MCU (mitochondrial calcium uniporter)
- TMC1 (transmembrane channel like 1)
- NCS1 (neuronal calcium sensor 1)
- SLC30A1 (solute carrier family 30 member 1)
- PKD1 (polycystin 1, transient receptor potential channel interacting)
- CACNG2 (calcium voltage-gated channel auxiliary subunit gamma 2)
- ANXA4 (annexin A4)
- SLC24A1 (solute carrier family 24 member 1)
- STIM2 (stromal interaction molecule 2)
- PKD2L2 (polycystin 2 like 2, transient receptor potential cation channel)
- CACNA1E (calcium voltage-gated channel subunit alpha1 E)
- SLC30A10 (solute carrier family 30 member 10)
- CACNB1 (calcium voltage-gated channel auxiliary subunit beta 1)
- SEC61A1 (Sec61 translocon alpha 1 subunit)
- A0A8V0X7R9
- PKDREJ (polycystic kidney disease (polycystin) and REJ homolog (sperm receptor for egg jelly homolog, sea urchin))
- ANXA13 (annexin A13)
- PKD2L1 (polycystin 2 like 1, transient receptor potential cation channel)
- TRPC4 (transient receptor potential cation channel subfamily C member 4)
- LOC101748756 (ryanodine receptor 1-like)
- RYR3 (ryanodine receptor 3)
- MCOLN2 (mucolipin 2)
- GRM7 (glutamate metabotropic receptor 7)
- LOC107050029 (serine/arginine repetitive matrix protein 1-like)
- ANXA1 (annexin A1)
- P2RX4 (purinergic receptor P2X 4)
- CACNA1G (calcium voltage-gated channel subunit alpha1 G)
- FAIM2 (Fas apoptotic inhibitory molecule 2)
- SLC24A2 (solute carrier family 24 member 2)
- PANX1 (pannexin 1)
- ITPR3 (inositol 1,4,5-trisphosphate receptor type 3)
- GHITM (growth hormone inducible transmembrane protein)
- TMBIM1 (transmembrane BAX inhibitor motif containing 1)
- ANO9 (anoctamin 9)
- TMBIM6 (transmembrane BAX inhibitor motif containing 6)
- A0A8V0YMA3
- CACNA1I (calcium voltage-gated channel subunit alpha1 I)
- COX16 (COX16, cytochrome c oxidase assembly homolog)
- BNIP1 (BCL2 interacting protein 1)
- ANXA5 (annexin A5)
- SLC24A4 (solute carrier family 24 member 4)
- ITPR2 (inositol 1,4,5-trisphosphate receptor type 2)
- ATP2C1 (ATPase secretory pathway Ca2+ transporting 1)
- CACNB2 (calcium voltage-gated channel auxiliary subunit beta 2)
- ANXA2 (annexin A2)
- CACNA1C (calcium voltage-gated channel subunit alpha1 C)
- SLC8A1 (solute carrier family 8 member A1)
- ANXA10 (annexin A10)
- PANX3 (pannexin 3)
- A0A8V0YTP2
- CACNA2D2 (calcium voltage-gated channel auxiliary subunit alpha2delta 2)
- TRPV3 (transient receptor potential cation channel subfamily V member 3)
- CACNG1 (calcium voltage-gated channel auxiliary subunit gamma 1)
- CALHM1 (calcium homeostasis modulator 1)

Identifier: GO:0015085
Parent terms: is a metal ion transmembrane transporter activity
Child terms with annotated genes: calcium channel activity (98); P-type calcium transporter activity (8); calcium:monoatomic cation antiporter activity (15)
